dermatan sulfate proteoglycan biosynthetic process, polysaccharide chain biosynthetic process (GO:0050652)
Homo sapiens, miEAA, GO Annotations indirect mature

microRNAs (5):
- hsa-miR-29b-3p
- hsa-miR-377-3p
- hsa-miR-192-5p
- hsa-miR-215-5p
- hsa-miR-26b-5p
